Organism: Homo sapiens
Source: DisGeNET, all sources
Class: Disease or Syndrome

Score 0.3 or more (7):
TOR1A GLRA1 GNAL ALDH5A1 PRKRA KMT2B THAP1

Disease: Autosomal Dominant Familial Dystonia
UMLS: C0752200
